Compound: TRAMETINIB DIMETHYL SULFOXIDE
Species: Homo sapiens
Database: DGIdb

Targets (49):
- PIK3CA (phosphatidylinositol-4,5-bisphosphate 3-kinase catalytic subunit alpha): JAX-CKB
- FLT3 (fms related receptor tyrosine kinase 3): JAX-CKB
- ETV1 (ETS variant transcription factor 1): CIViC
- RASA1 (RAS p21 protein activator 1): CIViC
- RAF1 (Raf-1 proto-oncogene, serine/threonine kinase): CIViC
- CD274 (CD274 molecule): JAX-CKB
- G6PD (glucose-6-phosphate dehydrogenase): FDA, PharmGKB
- DNMT3A (DNA methyltransferase 3 alpha): JAX-CKB
- ALK (ALK receptor tyrosine kinase): JAX-CKB
- CIC (capicua transcriptional repressor): CIViC
- NRAS (NRAS proto-oncogene, GTPase): CIViC, JAX-CKB, PharmGKB
- KIT (KIT proto-oncogene, receptor tyrosine kinase): JAX-CKB
- HRAS (HRas proto-oncogene, GTPase): JAX-CKB, PharmGKB
- RB1 (RB transcriptional corepressor 1): JAX-CKB
- KRAS (KRas proto-oncogene, GTPase): CGI, CIViC, ClearityFoundationBiomarkers, OncoKB, PharmGKB
- ATXN1L (ataxin 1 like): CIViC
- DDX43 (DEAD-box helicase 43): CIViC
- RET (ret proto-oncogene): JAX-CKB
- PTEN (phosphatase and tensin homolog): JAX-CKB
- MAP2K6 (mitogen-activated protein kinase kinase 6): inhibitor; MyCancerGenomeClinicalTrial
- BRAF (B-Raf proto-oncogene, serine/threonine kinase): CGI, CIViC, ClearityFoundationBiomarkers, DoCM, FDA, JAX-CKB, OncoKB, PharmGKB
- ETV4 (ETS variant transcription factor 4): CIViC
- MAP2K7 (mitogen-activated protein kinase kinase 7): inhibitor; MyCancerGenomeClinicalTrial
- MAP2K4 (mitogen-activated protein kinase kinase 4): inhibitor; MyCancerGenomeClinicalTrial
- DUSP6 (dual specificity phosphatase 6): CIViC
- ARAF (A-Raf proto-oncogene, serine/threonine kinase): CIViC
- FGFR2 (fibroblast growth factor receptor 2): JAX-CKB
- CTNNB1 (catenin beta 1): JAX-CKB
- CDKN2A (cyclin dependent kinase inhibitor 2A): JAX-CKB
- ATM (ATM serine/threonine kinase): CIViC
- MAP2K1 (mitogen-activated protein kinase kinase 1): inhibitor; CGI, CIViC, CancerCommons, ChEMBL, ClearityFoundationClinicalTrial, GuideToPharmacology, JAX-CKB, MyCancerGenome, MyCancerGenomeClinicalTrial, OncoKB, TALC, TdgClinicalTrial
- VHL (von Hippel-Lindau tumor suppressor): JAX-CKB
- APC (APC regulator of Wnt signaling pathway): JAX-CKB
- FGFR1 (fibroblast growth factor receptor 1): JAX-CKB
- PRKCH (protein kinase C eta): CGI
- ETV5 (ETS variant transcription factor 5): CIViC
- MAP2K2 (mitogen-activated protein kinase kinase 2): inhibitor; CIViC, ChEMBL, ClearityFoundationClinicalTrial, GuideToPharmacology, MyCancerGenome, MyCancerGenomeClinicalTrial
- NF1 (neurofibromin 1): CGI, CIViC, ClearityFoundationBiomarkers, OncoKB
- STK11 (serine/threonine kinase 11): JAX-CKB
- MAP2K3 (mitogen-activated protein kinase kinase 3): inhibitor; MyCancerGenomeClinicalTrial
- ABL1 (ABL proto-oncogene 1, non-receptor tyrosine kinase): CGI
- ERBB3 (erb-b2 receptor tyrosine kinase 3): CIViC
- MAP2K5 (mitogen-activated protein kinase kinase 5): inhibitor; MyCancerGenomeClinicalTrial
- EML4 (EMAP like 4): JAX-CKB
- MET (MET proto-oncogene, receptor tyrosine kinase): CIViC
- MDM2 (MDM2 proto-oncogene): JAX-CKB
- CSF3R (colony stimulating factor 3 receptor): JAX-CKB
- TP53 (tumor protein p53): JAX-CKB
- KEAP1 (kelch like ECH associated protein 1): JAX-CKB
